Transcription factor: mof (males absent on the first)
Species: Drosophila melanogaster
Database: TransmiR v3, ChIP-seq

Level 1: binding at a predicted promoter (162):
dme-bantam, dme-let-7, dme-mir-10, dme-mir-100, dme-mir-1001, dme-mir-1003, dme-mir-1005, dme-mir-1006, dme-mir-1007, dme-mir-1009, dme-mir-1012, dme-mir-1013, dme-mir-1015, dme-mir-1016, dme-mir-10404, dme-mir-11, dme-mir-11182, dme-mir-12, dme-mir-125, dme-mir-13a, dme-mir-13b-1, dme-mir-13b-2, dme-mir-14, dme-mir-184, dme-mir-190,
dme-mir-193, dme-mir-2279, dme-mir-2282, dme-mir-2283, dme-mir-2489, dme-mir-2491, dme-mir-2492, dme-mir-2493, dme-mir-2494, dme-mir-2495, dme-mir-2496, dme-mir-2497, dme-mir-2498, dme-mir-2500, dme-mir-2501, dme-mir-2535b, dme-mir-263a, dme-mir-275, dme-mir-276a, dme-mir-277, dme-mir-278, dme-mir-279, dme-mir-281-1, dme-mir-281-2, dme-mir-282,
dme-mir-283, dme-mir-284, dme-mir-2a-1, dme-mir-2a-2, dme-mir-2b-1, dme-mir-2b-2, dme-mir-2c, dme-mir-303, dme-mir-304, dme-mir-305, dme-mir-306, dme-mir-307a, dme-mir-308, dme-mir-310, dme-mir-311, dme-mir-312, dme-mir-313, dme-mir-315, dme-mir-317, dme-mir-318, dme-mir-33, dme-mir-34, dme-mir-3641, dme-mir-3642, dme-mir-3643,
dme-mir-3644, dme-mir-3645, dme-mir-375, dme-mir-4910, dme-mir-4911, dme-mir-4913, dme-mir-4914, dme-mir-4915, dme-mir-4918, dme-mir-4940, dme-mir-4941, dme-mir-4942, dme-mir-4943, dme-mir-4944, dme-mir-4946, dme-mir-4948, dme-mir-4949, dme-mir-4951, dme-mir-4952, dme-mir-4953, dme-mir-4954, dme-mir-4955, dme-mir-4956, dme-mir-4957, dme-mir-4958,
dme-mir-4959, dme-mir-4960, dme-mir-4961, dme-mir-4962, dme-mir-4963, dme-mir-4964, dme-mir-4965, dme-mir-4967, dme-mir-4968, dme-mir-4969, dme-mir-4971, dme-mir-4972, dme-mir-4973, dme-mir-4974, dme-mir-4977, dme-mir-4978, dme-mir-4980, dme-mir-4981, dme-mir-4982, dme-mir-4983, dme-mir-4984, dme-mir-4985, dme-mir-4987, dme-mir-7, dme-mir-79,
dme-mir-8, dme-mir-87, dme-mir-929, dme-mir-92a, dme-mir-92b, dme-mir-9370, dme-mir-9371, dme-mir-9372, dme-mir-9373, dme-mir-9374, dme-mir-9375, dme-mir-9377, dme-mir-9378, dme-mir-9379, dme-mir-9380, dme-mir-9382, dme-mir-9383, dme-mir-9384, dme-mir-9388, dme-mir-965, dme-mir-966, dme-mir-967, dme-mir-970, dme-mir-980, dme-mir-982,
dme-mir-986, dme-mir-987, dme-mir-991, dme-mir-992, dme-mir-994, dme-mir-995, dme-mir-996, dme-mir-998, dme-mir-999, dme-mir-9b, dme-mir-9c, dme-mir-iab-8
